Organism: Homo sapiens
Source: ChEA3 tissue library, all tissues
Content: genes co-expressed with the factor in samples of this tissue

Co-expressed genes (300):
AKT1 GNB2 SCAF1 NACC1 U2AF2 PTPA IRAK1 APH1A SLC4A2 GIPC1 TAOK2 SCRIB SDF4 INTS1 NELFB ERF DVL1 AKT1S1 UPF1 ZNF865 CAPNS1 MAZ RPS6KA4 PRKCSH CLUH
SLC2A4RG GRINA FBXL19 TRAF7 SMARCD2 PPP6R1 PIEZO1 RAB35 KLF16 ADAM15 SENP3 ANAPC2 PPP1R14B INPPL1 RAB1B ANKRD52 ACTN4 KIF1C OGFR MGAT4B NIBAN2 PRPF19 HDGF LRRC59 SEC61A1
SMG5 SBF1 EIF4G1 SZRD1 CLPTM1 INF2 TBC1D9B HNRNPUL1 MYO1C GANAB TRIM28 SEPTIN9 TMEM250 AP1S1 SART1 ZNF768 MOGS CDC42BPB PKN1 BCL9L ZNF787 BAG6 NCOR2 ATAD3A SLC27A4
CEP170B PRRC2A ZC3H7B RANGAP1 ATXN7L3 STRN4 USF2 CARM1 EIF3B MLLT1 ZNF598 NUCB1 NFE2L1 BCAR1 SLC39A7 PKM HDLBP AP3D1 PCNX3 KHSRP CHPF2 NOP9 MINK1 PLEKHM2 PES1
CIC PLXNB2 BTBD2 YKT6 PPP1R12C IRF2BP1 DNAJC5 CLTB ESRRA LONP1 MBD3 PHRF1 MAP2K2 SLC52A2 EPN1 FLNA LMNB2 TMEM259 CD151 FLII LMNA CNOT12 RNF187 CUEDC1 REPIN1
BLTP2 CHMP4B DAPK3 PNPLA6 NDST1 SH3BP5L PRKACA RAB5C CHPF MAPKAPK2 DDX54 KIAA2013 UBE2M CAPN15 CAPN1 PTBP1 STUB1 H2AX PPP1R9B CLCN7 EEF2 PIK3R2 ZDHHC5 DNM2 CTDNEP1
TPD52L2 P4HB NHERF2 PRR12 USP5 REXO1 G6PD UBTF ATN1 HSPB1 PTPN23 EPHB4 SACK1H NCLN CD81 GATAD2A TFE3 B4GALT2 RXRA MPRIP ZNF316 MYBBP1A PTGES2 CDC42EP1 ARFGAP1
CALR DHX37 PLOD3 HNRNPL SLC38A10 INCENP PPDPF SCYL1 KDM5C CERS2 LRFN4 GIT1 TNRC18 CORO1B VARS1 RAVER1 CDC37 GNB1 RUSF1 RNF40 SYMPK ERGIC1 SYDE1 ZNF777 SH3GLB2
LASP1 LAMP1 GAS2L1 FBRS EEF1D CSNK1G2 ITPK1 GAA SURF4 AGPAT3 GSK3A MYH9 RAD23B GCN1 MXD4 FAM120A MTA1 ARF3 DCAF15 ISOC2 CCAR2 RAI1 CRTAP CANT1 MAFK
LZTS2 BSG WDR81 DVL3 PFKL CDC25B WDR1 PTMS TBC1D10B PSMD3 ATXN2L EIF4H XAB2 LRP3 FBXL6 GPAA1 GJD3 BAX UBE2Z PDXK LRP5 CIZ1 WIZ CCDC71 TMEM184B
PLCB3 FASTK MAP7D1 FBXW5 SLC25A10 E2F1 AP1B1 SKI UBA1 ISY1-RAB43 PXN CPTP PGAP6 SF3A2 MTSS2 SSH3 ABCD1 LMF2 TMED9 LRP10 EEF1A2 AGRN NAGLU TRIP6 SUPT6H
TATDN2 CDK16 MEPCE NEURL4 HSF1 NACC2 BOK SUPT5H AP2M1 POLRMT PYGB FBRSL1 ABL1 KLC2 INO80E TLE5 SEC16A AGAP3 HNRNPUL2 MTA2 NPLOC4 ARHGAP35 SAPCD2 NOMO1 THEM6

Transcription factor: CENPB (centromere protein B)
